Organism: Mus musculus
Source: miEAA, miRTarBase mature

microRNAs (2):
- mmu-miR-340-5p
- mmu-miR-7b-5p

microRNA set: Fgd6
